# B3GNT2

Organism: Homo sapiens
Source: Harmonizome dataset Pathway Commons Protein-Protein Interactions
Set type: interacting protein
Association: protein-protein associations from low-throughput or high-throughput protein-protein interaction data
Measurement: association by data aggregation

UDP-GlcNAc:betaGal beta-1,3-N-acetylglucosaminyltransferase 2. This gene encodes a member of the beta-1,3-N-acetylglucosaminyltransferase family. This enzyme is a type II transmembrane protein. It prefers the substrate of lacto-N-neotetraose, and is involved in the biosynthesis of poly-N-acetyllactosamine chains. [provided by RefSeq, Jul 2008] (NCBI Entrez Gene Database, 10678)

Genes (28):
- OGN (osteoglycin)
- MUC20 (mucin 20, cell surface associated)
- MUC3B (mucin 3B, cell surface associated)
- MUC5B (mucin 5B, oligomeric mucus/gel-forming)
- MUC19 (mucin 19, oligomeric (gene/pseudogene))
- LUM (lumican)
- PGAP4 (post-GPI attachment to proteins GalNAc transferase 4)
- FMOD (fibromodulin)
- MUC17 (mucin 17, cell surface associated)
- MUC3A (mucin 3A, cell surface associated)
- MUC16 (mucin 16, cell surface associated)
- MUC5AC (mucin 5AC, oligomeric mucus/gel-forming)
- MUCL1 (mucin like 1)
- OMD (osteomodulin)
- KERA (keratocan)
- UBC (ubiquitin C)
- MUC7 (mucin 7, secreted)
- MUC15 (mucin 15, cell surface associated)
- MUC13 (mucin 13, cell surface associated)
- MUC21 (mucin 21, cell surface associated)
- MUC6 (mucin 6, oligomeric mucus/gel-forming (gene/pseudogene))
- MUC12 (mucin 12, cell surface associated)
- C1GALT1C1 (C1GALT1 specific chaperone 1)
- MUC1 (mucin 1, cell surface associated)
- MUC2 (mucin 2, oligomeric mucus/gel-forming)
- ACAN (aggrecan)
- MUC4 (mucin 4, cell surface associated)
- PRELP (proline and arginine rich end leucine rich repeat protein)

Link: http://www.ncbi.nlm.nih.gov/gene/10678
